Organism: Homo sapiens
Source: Harmonizome dataset HMDB Metabolites of Enzymes
Set type: metabolite
Association: protein-metabolite associations by manual literature curation
Measurement: association by literature curation

Genes (34):
CPT2, DGAT2, APOC3, APOE, P4HB, PNPLA4, MOGAT2, APOA4, APOA5, CPT1B, MGLL, CPT1A, PLB1, CETP, APOA1, CD36, LIPA, LIPE, LIPG, DGAT1, SLC27A1, PNLIPRP2, MOGAT1, PNLIPRP1, MTTP,
LPL, CES1, LIPF, PNPLA3, PNLIP, CEL, LIPC, APOB, MOGAT3

Gene set: TG(18:0/18:4(6Z,9Z,12Z,15Z)/18:2(9Z,12Z))
Link: http://www.hmdb.ca/metabolites/HMDB45328
